# Environmental Illness

Organism: Homo sapiens
Source: Rat Genome Database disease ontology annotations
Evidence codes: IAGP association of genotype and phenotype

A polysymptomatic condition believed by clinical ecologists to result from immune dysregulation induced by common foods, allergens, and chemicals, resulting in various physical and mental disorders. The medical community has remained largely skeptical of the existence of this 'disease', given the plethora of symptoms attributed to environmental illness, the lack of reproducible laboratory abnormalities, and the use of unproven therapies to treat the condition. (From Segen, Dictionary of Modern Medicine, 1992)

Genes annotated directly (2):
- PTPRD (protein tyrosine phosphatase receptor type D): susceptibility, IAGP PMID:27281273
- XPC (XPC complex subunit, DNA damage recognition and repair factor): susceptibility, IAGP PMID:26655675

Further genes annotated to more specific terms (3):
- CYP2C19 (cytochrome P450 family 2 subfamily C member 19)
- PNPLA6 (patatin like domain 6, lysophospholipase)
- SOD2 (superoxide dismutase 2)

Identifier: DOID:9003858
Synonyms: Environmental Hypersensitivity
Parent terms: is a allergic disease; is a Disorders of Environmental Origin
Child terms with annotated genes: sick building syndrome (1); multiple chemical sensitivity (2)
